Set: protease binding (GO:0002020)
Species: Caenorhabditis elegans
Database: WormEnrichr library GO Molecular Function 2018
Set type: genes annotated to a Gene Ontology molecular function

Genes (15):
C18B12.4, ced-4, cri-2, csp-2, csp-3, daf-16, dct-1, dma-1, fsn-1, ify-1, npp-14, sel-11, timp-1, tsp-12, tsp-14
